respiratory allergy
Homo sapiens, Alliance of Genome Resources disease annotations

An allergic disease that is located in the respiratory tract.

Identifier: DOID:0060496
Synonyms: airway allergy; airway hyper responsiveness; respiratory hypersensitivities; respiratory hypersensitivity
Parent terms: is a respiratory system disease; is a Immediate Hypersensitivity
Child terms with annotated genes: berylliosis (4); allergic bronchopulmonary aspergillosis (8); asthma (352); allergic rhinitis (99); extrinsic allergic alveolitis (18); allergic asthma (40)
Further genes annotated only to more specific terms: 365
Evidence codes: IAGP association of genotype and phenotype; IDA direct assay; IEA electronic annotation; IEP expression pattern

Associated genes (12):
- HLA-DQB1 (major histocompatibility complex, class II, DQ beta 1): implicated, IAGP PMID:15577839
- NOS3 (nitric oxide synthase 3): implicated, IAGP PMID:18086269
- IL13 (interleukin 13): implicated, IAGP PMID:18849614
- IRAK4 (interleukin 1 receptor associated kinase 4): implicated, IAGP PMID:19254290
- NPSR1 (neuropeptide S receptor 1): implicated, IAGP PMID:15710598
- F2RL1 (F2R like trypsin receptor 1): implicated, IDA PMID:20186875
- TLR4 (toll like receptor 4): implicated, IAGP PMID:21704886
- DENND1B (DENN domain containing 1B): implicated, IAGP PMID:28668455
- CYSLTR1 (cysteinyl leukotriene receptor 1): implicated, IAGP PMID:36034974
- MBL2 (mannose binding lectin 2): implicated, IAGP PMID:16487239
- IL17A (interleukin 17A): marker, IEP PMID:24141678
- NOS2 (nitric oxide synthase 2): implicated via orthology, IEA based on Nos2 (Rno)
